MID1IP1 (Homo sapiens): relations recorded in curated interaction databases

MID1IP1 interacts with ABCF3 (BioGRID) [PMID 33961781]; ACACA (BioGRID) [PMID 33961781]; ACACB (BioGRID) [PMID 33961781]; AK8 (IntAct/BioGRID) [PMID 25416956]; APOE (BioGRID) [PMID 21163940]; ATG7 (BioGRID) [PMID 33961781]; ATP6V0D1 (IntAct/BioGRID) [PMID 28514442, 33961781]; BCAR1 (BioGRID) [PMID 33001583]; CD9 (IntAct/BioGRID) [PMID 30833792]; CLUAP1 (BioGRID) [PMID 29615496]; CYLD (BioGRID) [PMID 33961781]; DCAF15 (BioGRID) [PMID 31452512]; DDX55 (BioGRID) [PMID 33961781]; DPH1 (BioGRID) [PMID 33961781]; DPH2 (BioGRID) [PMID 33961781]; EGLN3 (BioGRID) [PMID 26972000]; ELL (BioGRID) [PMID 33961781]; ESR1 (IntAct/BioGRID) [PMID 35140242]; ETV4 (IntAct/BioGRID) [PMID 35140242]; ETV6 (IntAct/BioGRID) [PMID 35140242]; FBLN1 (BioGRID) [PMID 33961781]; FOS (IntAct/BioGRID) [PMID 35140242]; FOXL1 (IntAct/BioGRID) [PMID 35140242]; GCH1 (IntAct/BioGRID) [PMID 30833792]; GLI2 (IntAct/BioGRID) [PMID 35140242].
MID1IP1 interacts with GSK3B (IntAct/BioGRID) [PMID 21900206]; HCCS (BioGRID) [PMID 26186194, 33961781]; HINT3 (BioGRID) [PMID 33961781]; HNF1A (BIND) [PMID 14988562]; HNF4A (BIND) [PMID 14988562]; HSPA1A (BioGRID) [PMID 33961781]; HSPA1B (BioGRID) [PMID 33961781]; HSPA7 (BioGRID) [PMID 33961781]; ISCA1 (BioGRID) [PMID 33961781]; KIF3A (BioGRID) [PMID 33961781]; KIFAP3 (BioGRID) [PMID 33961781]; KLF5 (IntAct/BioGRID) [PMID 35140242]; KLF8 (IntAct/BioGRID) [PMID 35140242]; KLHL25 (BioGRID) [PMID 33961781]; MID1 (BioGRID/HPRD) [PMID 15070402, 33961781]; MID2 (IntAct/BioGRID) [PMID 25416956]; MRPL38 (IntAct/BioGRID) [PMID 28514442, 33961781]; MTMR6 (BioGRID) [PMID 33961781]; MTMR9 (BioGRID) [PMID 33961781]; MYC (IntAct/BioGRID) [PMID 35140242]; MYOD1 (IntAct/BioGRID) [PMID 35140242]; NEDD8-MDP1 (BioGRID) [PMID 33961781]; NFYC (IntAct/BioGRID) [PMID 35140242]; NMD3 (BioGRID) [PMID 33961781]; PBX2 (BioGRID) [PMID 33961781].
MID1IP1 interacts with PRKAA1 (BioGRID) [PMID 33961781]; PRKAA2 (BioGRID) [PMID 33961781]; PRKAB1 (BioGRID) [PMID 33961781]; PRKAB2 (BioGRID) [PMID 33961781]; PRKAG1 (BioGRID) [PMID 33961781]; RAD51AP1 (BioGRID) [PMID 33961781]; SAPCD2 (BioGRID) [PMID 33961781]; SLC45A2 (IntAct/BioGRID) [PMID 28514442]; SPATA2 (BioGRID) [PMID 33961781]; SPMAP2 (BioGRID) [PMID 33961781]; SUFU (IntAct/BioGRID/HPRD) [PMID 16189514, 33961781]; SUV39H1 (IntAct/BioGRID) [PMID 28514442, 33961781]; TGFBRAP1 (BioGRID) [PMID 33961781]; TGM1 (BioGRID) [PMID 33961781]; THEMIS (IntAct) [PMID 25535246]; THRSP (BioGRID) [PMID 33961781]; TMA16 (BioGRID) [PMID 33961781]; TNKS (BioGRID) [PMID 33961781]; TRAPPC10 (BioGRID) [PMID 33961781]; TRAPPC9 (BioGRID) [PMID 33961781]; TSHR (IntAct/BioGRID) [PMID 28298427]; USP2 (BioGRID) [PMID 33961781]; USP32 (BioGRID) [PMID 33961781]; VPS11 (BioGRID) [PMID 33961781]; WDR45B (BioGRID) [PMID 33961781].